platelet-type bleeding disorder 18
Rattus norvegicus, Alliance of Genome Resources disease annotations

A blood platelet disease characterized by autosomal recessive inheritance of mucocutaneous bleeding, prolonged and severe epistaxis, hematomas and bleeding after tooth extraction that has material basis in homozygous mutation in the RASGRP2 gene on chromosome 11q13.

Identifier: DOID:0111051
Synonyms: BDPLT18; bleeding disorder due to calcium- and DAG-regulated guanine exchange factor-1 deficiency; bleeding disorder due to CalDAG-GEFI deficiency; RASGRP2-related condition
Parent terms: is a autosomal recessive disease; is a blood platelet disease; is a Inherited Blood Coagulation Disease; is a Hemorrhage
Evidence codes: IEA electronic annotation

Associated genes (1):
- Rasgrp2 (RAS guanyl releasing protein 2): implicated via orthology, IEA based on RASGRP2 (Hsa)
